PFOCR Pathway Figure Associations 2024
Organism: Homo sapiens
Source: Harmonizome
Sets of genes/proteins extracted from pathway figures in research publications using optical character recognition, updated for 2024

## PMC2043401__F1
Schematic outline of fatty acid synthesis in apicomplexans (Pathway Figure Optical Character Recognition, )
Genes: CP, FAS, LIPA, LIPB, MAL

## PMC10538533__F1
Updated roles of cGAS-STING signaling in autoimmune diseases (Pathway Figure Optical Character Recognition, )
Genes: CGAS, IRF3

## PMC10686715__F4
Angiogenic effect of exosomes released by different MSCs after MI (Pathway Figure Optical Character Recognition, )
Genes: EFNA3, HGF, MSC, PRSS23, TH

## PMC2922838__F2
Gene expression profiling in whole blood of patients with coronary artery disease (Pathway Figure Optical Character Recognition, )
Genes: CAD, CASP3, NDUFA1, NDUFB3

## PMC1974867__F9
Synergistic airway gland mucus secretion in response to vasoactive intestinal peptide and carbachol is lost in cystic fibrosis (Pathway Figure Optical Character Recognition, )
Genes: CFTR, VIP

## PMC2435382__F11
Hypothetical scheme illustrates the putative intracellular signaling cascades serving as the context for the data collected in the current study (Pathway Figure Optical Character Recognition, )
Genes: BDNF, GRB2, NONO

## PMC10685161__F3
Effect of UPR-AGR2 signaling pathways on goblet cells during ETEC infection (Pathway Figure Optical Character Recognition, )
Genes: AGR2, EGFR, MUC2

## PMC2494567__F10
Grainyhead-like factor Get1/Grhl3 regulates formation of the epidermal leading edge during eyelid closure (Pathway Figure Optical Character Recognition, )
Genes: EGFR, GET1, TGFA

## PMC3136910__F2
Proposed model of ATF2 regulation of Ha-Ras signaling (Pathway Figure Optical Character Recognition, )
Genes: ATF2, CHD1, REL, TPR

## PMC10857159__F6
Expression of DEGs involved in the plant hormone signal transduction pathway of M (Pathway Figure Optical Character Recognition, )
Genes: BIN2, NPR1, TF

## PMC10151533__F2
Developmental origin of tendon diversity in Drosophila melanogaster (Pathway Figure Optical Character Recognition, )
Genes: EGFR, ROBO1, ROBO2, ROBO3

## PMC3193400__F2
Activation of NFKB and regulation of downstream transcriptional antioxidant and pro-oxidant targets (Pathway Figure Optical Character Recognition, )
Genes: CYP2E1, GPX1, MT3, RELA, RELB

## PMC2671025__F6
Role of adiponectin in human skeletal muscle bioenergetics (Pathway Figure Optical Character Recognition, )
Genes: ADIPOR1, ADIPOR2, MEF2C, SOD2

## PMC2670612__F2
Tumor resistance to EGFR-targeted therapies (Pathway Figure Optical Character Recognition, )
Genes: EGFR, GPI, GRB2, PTEN, RALBP1, RALGDS

## PMC2670002__F7
Pathway in colorectal cancer (CRC) progression from normal colon to late-stage cancer (Pathway Figure Optical Character Recognition, )
Genes: EPHA1, EPHA2, EPHB1, EPHB2, EPHB4

## PMC2629979__F1
Molecular Mechanisms in COPD pathogenesis and potential therapeutic targets (Pathway Figure Optical Character Recognition, )
Genes: EGR1, KEAP1, TGFB1, TGFBI

## PMC1820632__F1
Cytokine-Effects on Glucocorticoid Receptor Function: Relevance to Glucocorticoid Resistance and the Pathophysiology and Treatment of Major Depression (Pathway Figure Optical Character Recognition, )
Genes: JAK1, STAT1, STAT3, TYK2

## PMC2675987__F1
Calmodulin-dependent nuclear import and disease (Pathway Figure Optical Character Recognition, )
Genes: RAN, SOX9, SRY

## PMC2617762__F6
Impaired Nuclear Nrf2 Translocation Undermines the Oxidative Stress Response in Friedreich Ataxia (Pathway Figure Optical Character Recognition, )
Genes: KEAP1, MAF, PGAM5

## PMC2853371__F9
CD28 costimulation, IL-2 signaling, and mTOR pathway regulate Otub1 and GRAIL expression, controlling proliferation in primary naive CD4 T cells (Pathway Figure Optical Character Recognition, )
Genes: APC, CD28, CD4, MTOR, OTUB1, PC

## PMC2919952__F1
Scheme of basic metabolic pathways and energy conservation in C (Pathway Figure Optical Character Recognition, )
Genes: ETFA, ETFB, PTS, TH

## PMC2675865__F7
Bile acids and FGF19 increase stability of hepatic SHP by inhibiting ubiquitin–proteasomal degradation and activating ERK pathway (Pathway Figure Optical Character Recognition, )
Genes: FGF19, FGFR4

## PMC2696566__F2
Synergistic combinations of signaling pathway inhibitors: Mechanisms for improved cancer therapy (Pathway Figure Optical Character Recognition, )
Genes: ATM, ATR, CDC25C, PARP1

## PMC2993855__F2
Pathways correcting DNA polymerase errors (Pathway Figure Optical Character Recognition, )
Genes: MLH1, MLH3, MSH2, MSH3, MSH6, PMS2

## PMC3088084__F4
Therapeutic effects can be monitored using DMR on scant cell populations (Pathway Figure Optical Character Recognition, )
Genes: EGFR, GRB2, MTOR, PDK1

## PMC10526236__F4
MicroRNAs in the Regulation of RIG-I-like Receptor Signaling Pathway: Possible Strategy for Viral Infection and Cancer (Pathway Figure Optical Character Recognition, )
Genes: IRF3, IRF7, MAVS, RNF123, TRAF6, TRIM25

## PMC2172299__F8
A hypothetical model showing the roles of Fak and paxillin in motile HeLa cells (Pathway Figure Optical Character Recognition, )
Genes: CDH2, CRK, RAC1

## PMC10530696__F1
Deciphering the Enigmatic Influence: Non-Coding RNAs Orchestrating Wnt/Beta-Catenin Signaling Pathway in Tumor Progression (Pathway Figure Optical Character Recognition, )
Genes: APC, BLACAT1, CTNNB1, SOX4, SP1

## PMC10815595__F2
HBV-HCC pathways of top 10 upregulated miRNA (Pathway Figure Optical Character Recognition, )
Genes: CASP3, DDB1, SRC

## PMC10889827__F2
PDGF signaling mediates periosteal activation and blocks BMP2-induced osteogenesis (Pathway Figure Optical Character Recognition, )
Genes: BMP2, PDGFRB, SMAD1, SMAD5

